Organism: Nakaseomyces glabratus CBS 138
Source: Gene Ontology annotations
Aspect: molecular function
Evidence codes: IEA electronic annotation

Genes annotated directly (2):
- CAGL0I09152g: enables, IEA
- CAGL0M11836g: enables, IEA

GO term: ribonuclease P RNA binding
Binding to RNA subunit of ribonuclease P.
Identifier: GO:0033204
Synonyms: RNase P RNA binding
Parent terms: is a RNA binding
